Compound: (RS)-MCPG
Species: Homo sapiens
Database: Probes & Drugs

Targets (7):
- BLM (BLM RecQ like helicase): biochemical pActivity 6.45
- FFP: biochemical pActivity 4.25
- GRM1 (glutamate metabotropic receptor 1): biochemical pActivity 4.3
- GRM2 (glutamate metabotropic receptor 2): biochemical pActivity 4.3
- LMNA (lamin A/C): biochemical pActivity 9.0
- NFO: biochemical pActivity 5.0
- TDP1 (tyrosyl-DNA phosphodiesterase 1): biochemical pActivity 4.4
